preaxial polydactyly type IV
Homo sapiens, Alliance of Genome Resources disease annotations

A polydactyly that has material basis in heterozygous mutation in the GLI3 gene on chromosome 7p14.

Identifier: DOID:0060985
Synonyms: CP1; crossed polydactyly type 1; crossed polydactyly type I; POLYSYNDACTYLY 4; PPD4; preaxial polydactyly 4
Parent terms: is a autosomal dominant disease; is a Preaxial Polydactyly
Evidence codes: IAGP association of genotype and phenotype

Associated genes (1):
- GLI3 (GLI family zinc finger 3): implicated, IAGP PMID:15811011; IAGP PMID:22903559; IAGP
